Organism: Homo sapiens
Source: Enrichr library ARCHS4 IDG Coexp
Set type: genes whose expression correlates most with the named gene across public RNA-seq samples
Resource: http://amp.pharm.mssm.edu/archs4

Genes (299):
ABCA13, AC026348.1, ADH7, AGBL2, AGR2, AGR3, AK7, AK8, ALDH3A1, ALDH3B1, ALOX15, AMY1B, AMY1C, ANKMY1, ANKRD65, ANKRD66, ANKUB1, APOBEC4, AQP3, AQP5, ARHGAP39, ARMC3, ATP2C2, BAIAP2, BAIAP3,
BBOF1, BPIFA1, BPIFB1, C11orf16, C11orf97, C1orf87, C20orf96, C22orf15, C6orf118, C7orf57, CABCOCO1, CACNG6, CAPN9, CAPS, CAPSL, CATSPERD, CC2D2A, CCDC146, CCDC17, CCDC170, CCDC180, CCDC187, CCDC190, CCDC33, CCDC39,
CCDC40, CCDC60, CCDC78, CCDC89, CD164L2, CDHR4, CDS1, CELSR1, CES1, CETN2, CFAP100, CFAP126, CFAP141, CFAP144, CFAP157, CFAP161, CFAP184, CFAP206, CFAP221, CFAP263, CFAP276, CFAP300, CFAP43, CFAP44, CFAP45,
CFAP46, CFAP52, CFAP53, CFAP57, CFAP61, CFAP65, CFAP70, CFAP73, CFAP77, CFAP90, CFAP91, CFAP95, CFAP99, CHST9, CIB1, CIBAR2, CIMAP1B, CIMAP3, CIMIP1, CIMIP2B, CLIC6, CLMN, CLXN, CR392000.1, CRACDL,
CROCC, CROCC2, CXCL17, CYB561, CYP2B7P, CYP2F1, CYP4B1, DCDC2B, DENND6B, DHRS9, DLEC1, DNAAF1, DNAAF19, DNAAF3, DNAAF8, DNAH1, DNAH10, DNAH11, DNAH12, DNAH2, DNAH3, DNAH5, DNAH6, DNAH7, DNAH9,
DNAI1, DNAI2, DNAI3, DNAI7, DNAJA4, DNAJB13, DNALI1, DRC1, DRC10, DRC12, DRC2, DRC3, DRC7, DRC9, DTHD1, DUOX1, DYDC2, DYNLRB2, DYNLT4, DZIP1L, ECRG4, ECT2L, EFHB, EFHC1, ELF3,
ENKUR, EPHX1, ERICH3, ERN2, FAM174A, FAM187A, FAM216B, FAM81B, FANK1, FHAD1, FOXJ1, FRMPD2, FRMPD2B, GAS2L2, GPR162, GSTA1, GSTA2, HOATZ, HS3ST6, HYDIN, IFT140, IFT172, IFT54, IK, IL5RA,
IQCE, KATNIP, KCNRG, KIF19, KNDC1, LDLRAD1, LOC102723475, LRP11, LRRC10B, LRRC18, LRRC23, LRRC43, LRRC46, LRRC56, LRRC71, MAP3K19, MAPK15, MARCHF10, MORN5, MROH9, MS4A8, MSMB, MUC15, MUC20, MUC4,
MUC5AC, MUC5B, NEK10, NEK11, NHLRC4, NME5, NPHP1, NSUN7, NWD1, ODAD1, ODAD2, ODAD3, ODAD4, OMG, OR7E36P, OSCP1, PACRG, PIERCE1, PLEKHG7, PLEKHS1, PPIL6, PRDX5, PRR15, PRR29, PSCA,
PSENEN, RAB36, RABL2A, RABL2B, RIBC1, ROPN1L, RP1, RP11-467J12.4, RP11-569D9.5, RRAD, RSPH1, RSPH10B, RSPH4A, RSPH9, SAXO2, SAXO4, SCGB1A1, SCGB3A1, SCNN1B, SCPEP1, SEC14L3, SERPINB11, SERPINB3, SLC22A4, SLC44A4,
SLFN13, SLPI, SNTN, SPA17, SPAG17, SPAG6, SPAG8, SPATA18, SPEF1, SPEF2, SPMIP6, SRD5A2, ST6GALNAC1, ST6GALNAC2, STOML3, TEKT1, TEKT2, TEKT4, TEX26, TFF3, TIPE1, TJP3, TMC4, TMEM190, TMEM231,
TOGARAM2, TPPP3, TRPV4, TSNAXIP1, TSPAN1, TSPAN19, TTC21A, TTC29, TTLL10, TTLL9, TUBA4B, TUBB4B, UBXN10, VSTM2L, VWA3A, VWA3B, WDR38, WFDC2, WFDC6, WNT9A, ZBBX, ZDHHC1, ZMYND10, ZNF474

Set: CNGA4 IDG ionchannel ARCHS4 coexpression
